# positive regulation of t cell apoptotic process

Organism: Homo sapiens
Source: Harmonizome dataset GO Biological Process Annotations
Set type: biological process
Association: gene-biological process associations from curated gene annotations
Measurement: association by literature curation

Any process that activates or increases the frequency, rate or extent of T cell death by apoptotic process. (Gene Ontology, GO_0070234)

Genes (13):
TGFB2 PDCD7 NFKBID ZC3H8 WNT5A ADAM8 SIGLEC1 PDCD1 TP53 PRELID1 CCL5 LGALS16 IDO1

Link: http://amigo.geneontology.org/amigo/term/GO:0070234
